Organism: Bos taurus
Source: Gene Ontology annotations
Aspect: cellular component
Evidence codes: IBA biological aspect of ancestor; IEA electronic annotation

Genes annotated directly (4):
- E1BJ20: part of, IEA; IBA
- LOC132343864 (elongin-B-like): part of, IEA; IBA
- G3MXN8: part of, IEA; IBA
- ELOB (elongin B): part of, IEA

GO term: VCB complex
A protein complex that possesses ubiquitin ligase activity; the complex is usually pentameric; for example, in mammals the subunits are pVHL, elongin B, elongin C, cullin-2 (Cul2), and Rbx1.
Identifier: GO:0030891
Synonyms: pVHL-elongin C-elongin B complex; VHL complex; von Hippel-Lindau tumor suppressor complex
Parent terms: is a cytoplasmic ubiquitin ligase complex
